Organism: Homo sapiens
Source: Alliance of Genome Resources disease annotations
Evidence codes: IAGP association of genotype and phenotype; IEA electronic annotation

Associated genes (1):
- PIGA (phosphatidylinositol glycan anchor biosynthesis class A): implicated via orthology, IEA based on PIG-A (Dme) | implicated, IAGP

Disease: multiple congenital anomalies-hypotonia-seizures syndrome 2
A multiple congenital anomalies-hypotonia-seizures syndrome that is characterized by X-linked recessive inheritance of dysmorphic features, neonatal hypotonia, myoclonic seizures and variable abnormalities involving the central nervous, cardiac, and urinary systems that has material basis in mutation in the PIGA gene on chromosome Xp22.
Identifier: DOID:0080139
Synonyms: DEE20; developmental and epileptic encephalopathy 20; early infantile epileptic encephalopathy 20; EIEE20; glycosylphosphatidylinositol biosynthesis defect 4; GPIBD4
Parent terms: is a early infantile epileptic encephalopathy; is a X-linked recessive disease; is a multiple congenital anomalies-hypotonia-seizures syndrome; is a developmental and epileptic encephalopathy
